Disease: Oculogyric crisis
Species: Homo sapiens
Database: DisGeNET, all sources
UMLS: C0085637
Class: Pathologic Function

Score 0.3 or more (1):
DDC

Score 0.1 to 0.3 (8):
- ATP1A3 (ATPase Na+/K+ transporting subunit alpha 3)
- GRIN1 (glutamate ionotropic receptor NMDA type subunit 1)
- PTS (6-pyruvoyltetrahydropterin synthase)
- SLC6A3 (solute carrier family 6 member 3)
- SLC18A2 (solute carrier family 18 member A2)
- SPR (sepiapterin reductase)
- TH (tyrosine hydroxylase)
- ATP13A2 (ATPase cation transporting 13A2)
